Organism: Mus musculus
Source: Mouse Genome Informatics, Mammalian Phenotype annotations of single-gene genotypes

Genes whose perturbation gives this phenotype (25):
- Afg3l2 (AFG3-like AAA ATPase 2): Afg3l2<par>/Afg3l2<par>
- Cacna1a (calcium channel, voltage-dependent, P/Q type, alpha 1A subunit): Cacna1a<tm1Maag>/Cacna1a<tm1Maag> PMID:15003170
- Cacna2d2 (calcium channel, voltage-dependent, alpha 2/delta subunit 2): Cacna2d2<du>/Cacna2d2<du> PMID:17320843
- Chat (choline O-acetyltransferase): Chat/Slc18a3<tm1.1Vpra>/Chat/Slc18a3<tm1.1Vpra> PMID:19635813; Chat/Slc18a3<tm1.1Vpra>/Chat<+> PMID:21423695; Chat/Slc18a3<tm1Vpra>/Chat/Slc18a3<tm1Vpra> PMID:21423695; 1 more
- Chrna1 (cholinergic receptor nicotinic alpha 1 subunit): Chrna1<tm1Klee>/Chrna1<tm1Klee> PMID:20498043
- Chrnb1 (cholinergic receptor nicotinic beta 1 subunit): Chrnb1<tm1Sjb>/Chrnb1<tm1Sjb> PMID:17959719
- Chrne (cholinergic receptor, nicotinic, epsilon polypeptide): Chrne<tm1Vwi>/Chrne<tm1Vwi> PMID:8917583; Chrne<tm2Vwi>/Chrne<tm2Vwi> PMID:22178625
- Chrng (cholinergic receptor, nicotinic, gamma polypeptide): Chrng<tm1Mtak>/Chrng<tm1Mtak> PMID:12101101; Chrng<tm2(Chrne)Vwi>/Chrng<tm2(Chrne)Vwi> PMID:21305030
- Col13a1 (collagen, type XIII, alpha 1): Col13a1<tm3.1Pih>/Col13a1<tm3.1Pih> PMID:20844119; Col13a1<tm4.1Pih>/Col13a1<tm4.1Pih> PMID:28369367
- Hspg2 (perlecan (heparan sulfate proteoglycan 2)): Hspg2<tm1.1Soni>/Hspg2<tm1.1Soni> PMID:18647752
- Lamb2 (laminin, beta 2): Lamb2<tm1Jrs>/Lamb2<tm1Jrs> PMID:7885444
- Mmp3 (matrix metallopeptidase 3): Mmp3<tm1Mrl>/Mmp3<tm1Mrl> PMID:15044844
- Musk (muscle, skeletal, receptor tyrosine kinase): Musk<tm1.1Vwi>/Musk<tm2Vwi> PMID:18718936
- Nbea (neurobeachin): Nbea<Tg(GH1)240BNec>/Nbea<Tg(GH1)240BNec> PMID:15071111
- Nrg1 (neuregulin 1): Nrg1<tm1Leth>/Nrg1<+> PMID:9110980
- Plaa (phospholipase A2, activating protein): Plaa<em1Pmi>/Plaa<em1Pmi> PMID:28413018
- Rapsn (receptor-associated protein of the synapse): Rapsn<em1Gan>/Rapsn<em1Gan> PMID:31549961; Rapsn<em1Gan>/Rapsn<tm1Jrs> PMID:31549961
- Scn8a (sodium channel, voltage-gated, type VIII, alpha): Scn8a<med>/Scn8a<med> PMID:4323310
- Slc18a3 (solute carrier family 18 (vesicular monoamine), member 3): Slc18a3<tm1Mca>/Slc18a3<tm1Mca> PMID:16950158; Slc18a3<tm1Mca>/Slc18a3<+> PMID:16950158; Chat/Slc18a3<tm1.1Vpra>/Chat/Slc18a3<tm1.1Vpra> PMID:19635813; 3 more
- Smn1 (survival motor neuron 1): Smn1<tm5(Smn1/SMN2)Mrph>/Smn1<tm5(Smn1/SMN2)Mrph> PMID:22802075
- Stac3 (SH3 and cysteine rich domain 3): Stac3<tm1a(KOMP)Wtsi>/Stac3<tm1a(KOMP)Wtsi> PMID:23818578
- Syt2 (synaptotagmin II): Syt2<tm1Sud>/Syt2<tm1Sud> PMID:17192432; Syt2<m1Ingm>/Syt2<m1Ingm> PMID:16642042
- Uchl1 (ubiquitin carboxy-terminal hydrolase L1): Uchl1<tm1Dgen>/Uchl1<tm1Dgen> PMID:20080621
- Usp14 (ubiquitin specific peptidase 14): Usp14<ax-J>/Usp14<ax-J> PMID:12368914
- Utrn (utrophin): Utrn<tm1Ked>/Utrn<tm1Ked> PMID:9049253

Phenotype: abnormal miniature endplate potential
defect in the size or duration of spontaneous currents detected in PNS postsynaptic cells that occur in the absence of an excitatory impulse
Identifier: MP:0004835
Synonyms: abnormal mEPP; abnormal miniature end plate potential
Parent terms: is a abnormal PNS synaptic transmission
